# negative regulation of pancreatic amylase secretion (GO:1902277)

Organism: Rattus norvegicus
Source: miEAA, GO Annotations indirect mature

microRNAs (1):
rno-miR-292-5p
